Organism: Rattus norvegicus
Source: miEAA, GO Annotations indirect mature

microRNAs (6):
- rno-miR-30c-1-3p
- rno-miR-150-5p
- rno-miR-29b-3p
- rno-miR-384-5p
- rno-miR-203a-3p
- rno-miR-29a-3p

microRNA set: positive regulation of cell migration by vascular endothelial growth factor signaling pathway (GO:0038089)
